Gene list: mature B cells mb1cre
Species: Homo sapiens
Database: Enrichr library Enrichr Users Contributed Lists 2020
Set type: gene lists contributed by users
Resource: https://maayanlab.cloud/Enrichr

Genes (588):
ABCC1, ABCG2, ABHD4, ACKR3, ACKR4, ACP5, ACTR3B, ACVRL1, ACYP2, ADGRL2, ADM, AFP, AGBL1, AGL, AGPAT4, AGPAT5, AIMP2, AK4, AK4P3, ALDH4A1, ALDOA, ALDOC, ALG1, ALG11, ALG1L2,
ALKBH5, AMDHD1, ANKRD37, ANKRD66, ANXA2, ANXA2P2, ANXA4, ANXA5, APBB1, ARHGAP17, ARHGAP24, ARHGAP31, ARHGDIG, ARPC5L, ARTN, ASPN, ATF3, ATG2B, ATG9A, ATP10A, ATP11B, ATP1B1, ATP7B, ATXN1, AVPI1,
B3GNT3, B3GNT7, B3GNT8, BASP1, BBC3, BCAR1, BCL2, BCL2L14, BEND4, BGN, BHLHA15, BHLHE40, BHLHE41, BLM, BNIP3, BNIP3L, BSG, BTG3, CACNA1D, CACNA1E, CALHM2, CAMK2N1, CARD14, CASK, CASKIN1,
CBFA2T3, CBLN2, CCDC110, CCDC40, CCDC71L, CCNB2, CCND2, CCNE2, CCNG2, CD200, CD244, CDK2AP2, CDKL1, CDKN1A, CENPP, CEP170, CEP57L1, CFAP43, CFP, CHADL, CIART, CIB1, CIITA, CLCN3, CLDN10,
CLN6, CLYBL, CNKSR3, COBLL1, COL4A5, COL5A3, COLGALT2, COPE, CORO2A, CORO2B, COX7A1, COXFA4, COXFA4L2, CPM, CPQ, CRAT, CRHBP, CRIM1, CRYZ, CSRP2, CTNND1, CYB561, CYSLTR1, DDAH2, DDIT4,
DENND2C, DHDH, DISC1, DKK3, DKKL1, DLG4, DLK1, DMWD, DNAAF5, DNAJC9, DPP4, DPP7, DSCAM, DSE, DUBR, DUSP23, DUSP3, DUSP6, E2F2, ECI1, ECT2, EFHC2, EFNA1, EGLN1, EGLN3,
EHD1, EHD3, EID1, EIF4EBP1, ELL3, ENDOU, ENO1, ENTPD1, EPAS1, EPB41L4B, EPB41L5, EPHA2, EPHB2, EPHX1, EPM2A, EPSTI1, ERRFI1, ESR1, ESRRG, ETS2, EXTL1, EYA1, F2RL1, FABP5, FABP5P3,
FAM162A, FAM171A1, FAM3A, FANCF, FBXL3, FBXO30, FCGRT, FCRL1, FCRL2, FCRLA, FGF13, FHOD3, FIGNL1, FKBP3, FMN1, FNDC7, FOXH1, GAD1, GALK1, GAPDH, GBE1, GBP1, GBP2, GBP3, GCK,
GGCT, GM2A, GNPTG, GPD1L, GPN2, GPR34, GPT, GRAMD1B, GRB7, GRHPR, GTF2E2, GYS1, HEPACAM2, HFM1, HIF3A, HIGD1A, HILPDA, HJURP, HK1, HK2, HLF, HPSE, HS3ST6, HSH2D, HSPA12A,
ICAM2, ID2, IGF1R, IGLC2, IGLC3, IGLC6, IGLL1, IGLL5, IGSF23, IGSF8, IGSF9, IKBIP, IL1R2, IL33, IL5RA, IMPDH1, INSM2, IQCH, IRF2BPL, ISCU, ITGA6, ITGB3, JAK3, JMJD6, KBTBD11,
KBTBD13, KCNA3, KCNG3, KCNJ1, KCNQ5, KCTD14, KDM3A, KDM4B, KDM5B, KDM6B, KIF11, KIF2A, KLF10, KLF11, KLF12, KLF8, KLHL14, KLHL5, KLHL9, KLK9, KMO, KSR1, L3MBTL2, LAMC1, LAPTM4B,
LAT2, LCA5, LDHA, LDLRAD4, LEF1, LETM1, LETMD1, LFNG, LIMK1, LMF1, LMNA, LONRF1, LPAR2, LPXN, LRP2BP, LRRC49, LRRC75A, LTK, LXN, LY86, MAFF, MAGED2, MAK16, MAPK3, MARVELD1,
MATK, METTL21A, METTL9, MGARP, MGMT, MIF, MIF4GD, MIR17, MIR210, MTHFD1L, MVD, MXI1, MYL4, MYL7, MYO6, NADK2, NAMPT, NARF, NARS2, NCS1, NDRG1, NDUFV3, NEDD4, NET1, NEURL2,
NFIL3, NID1, NME3, NPEPPS, NPRL2, NT5E, NUDT8, NUF2, NXPH4, OIP5, OXCT1, OXR1, OXSR1, P4HA1, P4HA2, PAFAH1B3, PARD3B, PARP9, PAWR, PBK, PCBP3, PCCA, PCDH9, PCDHGA5, PCDHGB5,
PDCD2, PDE4C, PDK1, PDRG1, PDXP, PFKFB3, PFKL, PFKM, PFKP, PGAM1, PGAM4, PGBD1, PGBD2, PGK1, PGM2, PHF13, PIGA, PIGK, PIK3AP1, PIM2, PINX1, PKM, PKP2, PLA2G12A, PLAUR,
PLBD1, PLCXD1, PLGRKT, PLOD2, PLSCR1, PLTP, PMEPA1, PNOC, PNRC1, POLN, PPARGC1B, PPFIBP2, PPME1, PPP1R13L, PPP1R3B, PPP1R3G, PRDX4, PRELID1, PRELID2, PRF1, PRIM2, PRR14, PTPN9, PVR, PXK,
PYGL, PYGM, RAB20, RAB32, RALB, RAP2A, RAPGEF3, RAPGEF4, RARA, RASSF7, RBPMS, RCN3, RCOR1, RCOR2, RDM1, REEP3, RFTN2, RGS11, RHOBTB3, RLF, RNASE6, RNF19A, RNF7, RORA, RPGRIP1,
RPL22L1, RPL31, RPL37A, RPL37AP8, RPL4, RPL7, RPS15A, RPS19, RPS27, RPS8, RPUSD3, RRAGD, RSPH9, RYR2, SACK1H, SAP30, SARM1, SBF2, SCCPDH, SCIMP, SCN8A, SDC1, SDC4, SEC16B, SELENBP1,
SETD6, SFMBT1, SFN, SFXN2, SGIP1, SGPP2, SH3BGR, SH3BP2, SH3D19, SHCBP1, SHISA8, SIAH3, SIDT1, SLC16A3, SLC25A35, SLC28A2, SLC29A4, SLC2A1, SLC2A14, SLC2A3, SLC30A9, SLC31A1, SLC37A4, SLC39A13, SLC41A2,
SLC44A1, SLC52A3, SLC6A13, SLC7A11, SLFN5, SMIM10L1, SMIM24, SMIM3, SMOX, SMPDL3A, SMTNL2, SMYD2, SNX19, SORCS2, SPAG5, SPATA6, SPIDR, SPNS2, SPRY1, SPRY2, SREBF2, SRGAP3, SRSF12, SSBP2, SSBP4,
ST3GAL3, ST6GALNAC3, STC2, STRADA, STX11, STXBP1, SYCE2, SYDE1, SYNJ2, SYT11, SYT5, TAF9B, TANC1, TANC2, TBC1D19, TBC1D23, TBC1D30, TBC1D9, TBL2, TCF19, TDG, TESK1, TEX9, TFPI2, TGFA,
TGFB2, TGFB3, THOC5, THRA, TIAM2, TICAM2, TICRR, TIPARP, TLR6, TMEM100, TMEM150B, TMEM170B, TMEM198, TMEM26, TMEM64, TMTC2, TNFRSF12A, TNFSF9, TNNT2, TNS3, TOMM34, TPI1, TRAPPC6A, TREML2, TRERF1,
TRIAP1, TRIB3, TRIM32, TRIP10, TRIP13, TSC22D1, TTBK1, TTC38, TTLL3, TUBB6, TUBE1, UBE2O, UBE2Z, UBLCP1, UCK2, UEVLD, UNC13A, USP27X, VANGL2, VDAC1, VDR, VEGFA, VHL, VLDLR, VMA22,
VNN1, VPREB1, VPS13D, VWA5A, WDR54, WNT10A, WWTR1, XCR1, XPNPEP1, ZAP70, ZIK1, ZMIZ1, ZNHIT1
